cuneate nucleus, right
Homo sapiens, Harmonizome dataset Allen Brain Atlas Adult Human Brain Tissue Gene Expression Profiles

Set type: tissue
Association: gene-tissue associations by differential expression of gene across tissues
Measurement: gene expression by microarray

High expression (1641):
HOXA7, IL15RA, MSTO1, LGALS9, TMC5, IGFLR1, HSBP1L1, MYO1A, GIMAP5, DUX4L3, MESP2, NKX2-8, SH2D2A, C2CD4B, OSMR, PLEKHG1, CYYR1, HSPA12B, ARTN, INHBB, GHRL, USHBP1, FOXM1, KCNQ1DN, SCARB1,
SLC8B1, GPD1, GK5, PNKP, HOXD1, C19orf25, MBOAT1, RERGL, VKORC1, SLC39A8, ASB5, TNFSF10, GLI4, SQOR, NOSTRIN, CARD14, ZNF366, C2CD4D, EMILIN2, PTGER4P2-CDK2AP2P2, ISOC2, NUDT8, CCNI2, SOX18, KANK3,
BLOC1S3, MRPS14, KLF2, CCDC166, RAMP3, CCNB1, SLC38A5, HMMR, DTNB, CST7, NKX2-2, MUC12, KBTBD2, AGFG1, RELL1, HTRA3, HCAR1, JPT2, GJC2, MX2, RNASE2CP, CACNG5, HOXB6, PRSS53, SPINK8,
CFB, PPP1R18, SOX17, FBN1, RDH14, NFATC4, VCF1, TKTL1, FNTB, TDRD10, MMP25, PLA2G2D, PRR22, GIMAP4, XPNPEP2, FILIP1L, FERMT3, PROM1, RAB38, MYCT1, ITPR3, CSTF2T, SLC6A9, IGFBP7, FZD10,
HOXC5, IL3RA, AFAP1-AS1, ACVRL1, ACOT11, FGR, STK39, SLC38A3, DPY19L1, CCRL2, DHCR24, HIC1, SOX13, LRRC3, JOSD2, CASP10, PIGM, ARMC5, HCCAT5, SYPL1, KLK15, SPMAP2, ENPP6, BCDIN3D, BCAM,
CBX2, FAM124B, SLC15A3, TGFBI, HACL2, PAX1, LOC646513, OAS2, IFI44L, TMEM59, IFIH1, CBARP, ABCA9, DNAJB6, SCLY, KCNE1, ZFP64, NBR2, HOXA5, DHRS7, ACP4, ALDH16A1, MAP3K20, UBIAD1, HOXB2,
LINC02381, HOXA4, RTP4, CSE1L, DBX2, FOXI1, SQLE, XAF1, C1orf122, CLEC2B, NOTUM, YDJC, SVIP, FMOD, LEPROTL1, BACE2, CBX3, HEG1, SLC37A2, LMNTD2, RAVER1, ATP2A1, PARD6G, RAC3, SLC7A5,
MFSD2A, FOXC1, DLL1, KRT17P5, CHRND, FRAT2, BMP10, HOXB3, PI16, RCSD1, BST2, RPP25, CAVIN1, NFKB2, VMAC, HAGLR, TGM7, SYCE1L, IFI44, CXCL11, UBE2F, FOXF1, SLC22A11, EPSTI1, UFSP2,
TMUB1, ITIH6, FAM225A, UNC93B1, ETS1, CPD, MYL2, STAG3, PEX7, BCL6B, ALG9, MEGF6, LOC440292, COX14, LINC00997, ECSCR, AKR1B10, LBR, ARSI, CUL5, LAMC3, TFPI, GIMAP6, IFIT1, SLC19A3,
OR6C74, PPDPF, TLL2, ALG3, NUDT16, LAP3, PPP1R3B, ST6GALNAC1, TMEM45B, LOC100240735, CPSF2, VAC14, ZNF787, SPCS2, FAM186B, MYBL1, RNF135, PACS2, PAX8, LINC01126, TMEM139, TMEM256, HMSD, TGM2, HMGB4,
DKFZP434A062, PMAIP1, TSPAN8, PIGK, HCP5, MARCKSL1, CAV1, SAMD9, ABTB2, MRPL48, TMEM141, TAF11, PEPD, GAS2, TFDP2, POLR2F, OR13C4, USP31, SRC, AMHR2, DMRT1, ROBO4, GBP2, HOXB4, C18orf54,
ARL6IP5, RECQL5, GRB14, MGC34800, ZNF488, OAS3, C1orf174, KLK6, ASTL, FA2H, ANO9, CENPQ, TGIF2, FYCO1, ICAM2, YIF1A, TIE1, MRPL2, SEC22C, OR10P1, TESK2, TMC6, GET4, HTR3C, EIF4EBP1,
MIDN, IGFBP1, ENTPD1, COL3A1, ELOVL1, PODN, FBLIM1, FNTA, USP18, BDNF-AS, LGI4, MRPL11, EDN3, MVB12B, AMBP, TMEM167B, GPHB5, SMAD5-AS1, NRL, DPEP2, TBX5, NUDT5, CFAP97D1, TMEM191C, NLRC3,
SLC35C1, MYBPC3, CORO1B, ZC3H10, LTN1, FBP1, FGF21, PLA2G12A, WNT5B, POLD4, KRT83, PLA2G4D, RBMS3, MFNG, ELP6, MRAP, HMOX2, TM4SF1, ST3GAL4, SLC35E3, CDIPTOSP, CALCRL, C1QTNF4, NAPSA, PSKH2,
ADH1C, FSTL1, RREB1, POMGNT1, TMEM191A, IFNGR1, CDKN1C, LRP5, SLC35A2, ATAD3C, USH1C, SLC52A3, SLCO3A1, DDX60, SEC14L4, ACP2, INTS13, SDHCP2, GBA3, ADAM6, FGFR2, BBS9, TMEM87A, SERTAD4-AS1, WASHC5,
CPPED1, CD2, CYSLTR1, MAN2A1, ANGPT4, ADGRA2, COPA, GJB1, GLIPR2, MFF, ITGAV, NSUN4, F10, SLC66A3, SPSB1, TNFRSF12A, SLCO2B1, TNFRSF10A, ESPL1, ITIH5, PLEKHH1, SNX6, RAB32, TMEM184B, VSIG10,
SYT15, TMEM214, CYP4B1, CCDC69, ITCH, MTMR2, PTPRH, HLA-J, MATN1-AS1, CPZ, PPCDC, PNP, GCC1, ELF1, TTLL4, TM4SF18, REEP4, TMEM223, MYOD1, SAMD4A, LY6S-AS1, GNA14, SCAMP4, TMC7, TCF7,
ARHGAP17, ESAM, LOC100128843, SERPINA6, POU4F1, C14orf119, NELFE, RIN3, PRSS45P, TANC1, DIPK2B, FLI1, KDM6A, SPIRE2, SIRPD, CNR2, CASP5, HOXA3, KRTCAP2, RFFL, LOC100287015, SLC25A20, LIPA, COMMD4, SIRT2,
B3GALT4, PARP12, TMEM120A, DSCAML1, MIR1-1HG, TSPO, UTRN, UBE2G1, NKX3-1, CERS2, IGFBP6, NKAIN2, CCDC102A, PLEKHF1, OLFML2A, CTHRC1, TBX1, PLPP1, CARMN, MYO1D, RAB3IL1, ABCE1, STX4, SMIM7, CRYBA2,
ACER3, RSAD2, TOM1L2, TRADD, PFN1, GNAI3, RFPL4A, KLF16, GLYATL2, COL4A4, ZBTB3, GPC2, IL20RB, ESRRA, MLKL, RASSF2, FUT7, AIM2, ADAMTS4, GGACT, CENPB, POGK, TNFAIP8, IFITM1, KIR3DL1,
NOTCH4, ATL3, NTAN1, FLJ12825, SLC25A10, FANCI, RAB7B, CNTNAP4, MYCNOS, SCAMP2, FOXL2, RBMS2, DBX1, LOC100132831, BAG1, CTSV, IFIT2, ST6GALNAC3, POLR3D, KCNJ2, CHADL, ADO, WDFY3-AS2, PLD4, CHKA,
NICOL1, DMBT1, PSKH1, CYP51A1, IFITM3, IVNS1ABP, IGF2-AS, RORC, BCAT1, FAM3B, ERMP1, ADAM15, TMEM204, PAQR8, CARD10, ADCY4, HSPB6, CIMAP1B, GATM, MPC1, ACTG2, MTMR4, BTBD16, MBNL2, LINC00339,
GAREM2, PLCL1, RBPMS, PRM3, DIMT1, EMILIN1, CTNS, CALD1, HOXD3, CAV2, ZBTB47, BATF2, GPR146, GGT3P, NMI, RABEP2, ATP10B, LIPE, HAMP, THTPA, CSPG4, COX7B, PKP1, TSEN15, GPAT3,
EMC6, SMAGP, PIGT, NDUFS7, UBE2J1, CHCHD7, MYO1E, OR1D5, UGT3A1, ADRB2, ACYP2, SLC25A13, PCLAF, MED20, LDLRAD4, MAB21L3, SEPTIN10, TAP1, NFE2L3, EXOC3L1, HOXC12, ACSL1, CMTM5, SGMS1, GP1BA,
PIK3C2B, MOSPD2, GBP3, IRF7, NOBOX, EFNA4, PRR4, JCHAIN, FAAH, GFER, BRMS1, CD8B, OTULIN, HRC, UEVLD, ELOVL2, ACAN, RIGI, SHROOM4, C11orf96, LHPP, BLVRB, SLC7A2, E2F1, CDT1,
SNX22, TRAF4, GAB3, MORC1, BACE1, S1PR4, KISS1R, SHPK, UNC5C, EHF, FOXQ1, PIP, AOC3, ZNF672, PEDS1, CNIH4, PF4, CPXM2, SALL3, NPC2, LINC00442, IRAK4, LOC729458, PRDX4, LRRC10,
ABCA6, TFE3, PRDM10-DT, TMEM63A, ZBTB26, ORMDL2, RGS5, SALL1, GPR62, FAM225B, TYMSOS, GBP4, EMCN, GABRR1, RNASE4, PLPP2, NOL6, IFI27, ETHE1, ROM1, TNFRSF21, SLC4A2, TEDC1, SACK1E, SLC9B1P1,
GALNT15, EYA2, TRAF1, TMEM185B, HMX1, HOXA2, CDK15, RACGAP1, LMCD1, SH3TC2, VASP, VDAC2, S100A11, HAUS6, SLC25A15, CYP11A1, PEX16, QSOX1, FAM149B1, RAB9A, SPACA5, RPL13AP17, ZNHIT2, CSAG3, IRF9,
GNG11, NAPSB, OR10H5, TNFAIP3, EMC10, PSG11, C6orf15, ELOVL7, WFS1, ZNF707, EFS, CCNB3, CMYA5, PABPC4L, FMO4, IP6K3, MPP1, INTS5, AFAP1L1, FCF1, EML2, ST6GAL1, PACC1, CNIH1, FAM217A,
RASGRP3, CRNN, SLC61A1, OSGIN1, TBC1D12, EFNA1, CSF1, FREY1, GPR27, OGFOD3, LGALS9C, PSEN1, SERHL, HS1BP3, EFR3A, FN1, ATRAID, INKA1, MAGEB1, LRRC8E, ABCG2, MAGEA6, NEFH, TATDN2, SLC35B2,
ACSL5, RHBDD1, MRPS12, GATC, GATA2, GLRA1, SLC19A4P, CCNG1, P2RX3, SLC13A5, OR2M7, TMEM125, MYLK, ITGAD, MYLK2, SYCE3, OR6W1P, TF, SPRING1, KRTAP12-1, KCNG4, MX1, LOC100294391, PCDH12, MYOG,
CCDC167, LOC100240734, TBC1D15, SASH3, LSR, PRELID3A, NME8, CDK18, RECK, SLC12A7, CYP4F8, POM121L4P, ADAM10, FAM178B, TAS2R1, PCSK6, SHROOM1, C1GALT1, CLDN5, PLP1, ALAS2, AHCYL2, NFYC, ACTL6A, HCN2,
ATG3, TMEM140, ATOH8, LGI3, RNF26, NEUROG1, SERTAD2, SLAIN1, CYP3A7, CCL17, TSACC, TRIOBP, MPI, TGFA, PRSS47P, FOLH1B, MLPH, IPO13, FUCA2, OGN, CACNA2D4, B2M, PLEKHG4, CCDC68, EHD4,
FER1L4, GXYLT2, NES, NDST4, LYL1, AK2, PARS2, PEX19, OR2A12, NUDCD2, OARD1, ENTREP3, DMXL1, RERG, ABHD11, GGTLC1, ADAMTSL2, SIPA1, CCNE2, LINC01144, IFI6, CYB561A3, RNF13, MTMR10, ATF5,
HSPB9, NKX6-2, UBL3, VWA1, IFI16, COX4I2, TTC23, GAB1, DPYSL2, LPIN3, CFL2, GJA4, PLSCR3, MYL9, SHKBP1, GDE1, AAMDC, SKAP1, MYRF, ECHDC1, ODAPH, PSMF1, GBP5, ABHD5, RSPH14,
LINC02897, RNF125, MXRA5, SMG1P5, DMRT2, CDH26, SLC12A2, GSTZ1, DSP, FOXS1, NKX6-1, SCN4B, PODXL, SERINC4, DAB2, S1PR5, BRCA1, ABCB1, TBCB, DEF6, SETD9, KLHL21, ZNF775, HCG22, PYGM,
LDB3, GSN, SYNJ2, CD48, CTSZ, FIS1, PRR5L, DEFB129, C1QTNF8, KCTD7, OR14A16, EPN3, FAR1, IFIT3, STAT1, NDUFAF3, RMC1, SOX8, SIGLEC17P, INS, TRIP10, TFEB, MFAP4, NIBAN1, SNAPIN,
IDH3G, MROH5, NTN3, SIGLEC14, NKD1, C1QTNF1, GINS4, KCNJ16, ZMYND15, CHRDL2, TRPM4, VEGFC, TMEM98, METTL21A, POM121C, CARD6, ARHGEF16, DRC10, SLC16A14, SLC9B1, PPP6C, A2M, GGTLC2, H2AX, LOC100507530,
SCNN1B, CYP4A11, ANXA3, CLDN23, HSF1, UQCR11, TTTY13, INSYN2B, THBS1, PCSK5, TATDN3, NDST1, DTX3L, PLOD3, SELENOP, GTPBP8, DLC1, NCAPD2, HLA-DRB5, VAMP3, CHRNA2, FEZ1, ITIH2, KDR, LMLN,
TMEM207, TMEM219, SNX24, COMTD1, ABCA2, TJP3, TPPP2, IRF2, PHF12, TMEM213, PDE11A, SLC13A3, SLC7A7, TRPC2, LINC01260, CA5A, PIK3CG, NIPAL4, CNDP1, GPX2, PARP14, HAVCR2, CIMAP1A, SF3B4, PCP4L1,
DNAAF5, NGF, RHCE, MAP2K7, TAC4, GPIHBP1, PAQR6, DCXR, ARHGAP19, PPP1R14A, TLR2, PARP9, SLC35G3, KRTAP5-4, SLC25A29, SPTLC2, TJP1, HOMEZ, C1orf226, H2AC6, RTL4, PIR, SNRPC, CA14, RALA,
COL4A3, NAALADL2, SGK3, CD3D, NTF4, NAA11, QDPR, FAM171A1, MAGEB16, CYP2U1, NFATC1, PDIA4, EIF1, SYVN1, RASAL3, STMN4, RHOG, PRR23B, TTC27, PDCD4-AS1, FXN, CD34, OR1K1, RASSF8, PNPLA1,
KLHL7, UCN3, CDC42EP1, TRAPPC10, HLA-G, FIRRM, PLN, ABCC11, CILK1, FOXL1, SLC48A1, S100B, TRIM5, TSPAN15, AGA, CMTM3, ZNF385A, ERLN, PCTP, ZNF396, PTGDR2, TMEM258, NIPA1, PLXNB3, CXCL8,
RANBP3, PEAR1, KRTAP20-1, SNX8, STX2, ASAH2, KRT10-AS1, MADCAM1, PPP1R3D, ALDH3B1, SGCB, C1QTNF6, LILRP2, CMC4, HMBS, TSGA10IP, PHYHIPL, LAMP1, MATN1, APLN, KLC1, FGF10, PMPCB, FAM110D, HOXB-AS3,
SLIRP, COL14A1, PLSCR1, CCT8L2, MSL3B, RIOX2, TMEM174, PLA2G7, ABCD1, CAPG, ACVR1, AQP6, HOXD8, NOC4L, CCDC160, ABHD16B, C21orf91, RCBTB2, POFUT4, RHBDL2, OR10Q1, LOC284912, CHST2, FBXO32, ZNF580,
SLC16A1, TAGLN, KLF3, MYO1H, CRIPTO, CD22, GBP1, TLX2, SPMIP9, ESYT2, NDUFB6, OR8H3, RNF130, POLR3G, R3HCC1, APOBR, AGTRAP, ARHGEF37, FSCB, CENPN, LAMP2, BOLA2, IER2, CYP3A4, MID1IP1,
ROPN1L, LIMS2, S100A6, SAP30, RAI14, CRIP1, CHEK2P2, VMP1, HEPACAM, KIF13B, KRT6C, PMP22, AMOTL2, C1orf54, GOT2, TZMP1, CCDC185, CLDN18, SHISA6, PIGW, MIER2, CCL3, LAMTOR4, PPIC, EPHX3,
CLCA4, EXOC8, TRAK2, NPC1, ERG, ROPN1, COPS5, IGFL2, MUC6, UGT2A1, SLC7A6, ZDHHC3, FAM215A, PLEKHA8P1, PRRG1, TMPRSS6, NAGLU, CRLF2, MITF, LINC01191, PTPN12, H1-0, C11orf24, FMNL2, SLC16A6P1,
TMEM38B, PAQR4, OR51A7, GNG7, IRF8, BOK, ZSWIM4, ETFB, HIF1AN, ALG5, EMC2, MYO6, SLC44A1, PLA2G4A, HLA-DRB4, MIR3667HG, CATSPER3, KIZ, RHOV, HSDL2-AS1, SERINC5, CLEC3B, ESRRG, DUSP22, GPSM3,
TES, RHBDL3, AHNAK2, TRIM16, GM2A, CDC42EP2, NKG7, CBX8, TMEM273, SHE, NLRX1, LGI2, CBX4, MVB12A, SLC20A2, SOWAHC, SGCD, MYOZ3, TRPV5, RNF139, CDH24, COPZ2, CCL3L1, TMEM165, GPM6B,
PLA2G4F, GPS2, SCARB2, LOC100129852, AVP, RPA3, GPR37L1, CPB1, POPDC1, BKGD, SCFD2, CRIPTO3, TMEM117, HRH4, KRTAP4-4, SLC16A5, C20orf141, RASGRP4, HLA-F, SLC25A32, CRYAB, ZNF592, ACSM2A, SYPL2, SNAP23,
CEP85, KRTAP19-8, WASHC4, ITM2A, USP38, ORAI1, MYC, UFL1, CKLF, DCPH1, FXYD5, PGR, LGALS3BP, SPN, ZNF503, DHX34, TLN1, ASPA, SLC31A2, COL1A2, GIP, LINC00515, ADGRF5, ZFYVE1, PFN1P2,
EIF5, BAMBI, FCN1, ARHGEF5, GUCD1, OSM, CALR, FLT1, SLC24A1, FAM3A, CLDND1, WDR45B, PHLDA3, KCNK15, S100A10, FTCDNL1, OR5L2, MYG1, CLEC2L, PPP2R3A, FAM174C, SYT2, IFNAR2, KDSR, CPA3,
TBC1D10C, PLD1, ERAP2, IFNA1, ARSF, ZDHHC12, ADGRF5P2, WIPF1, CSTB, AIF1L, ROBO3, VMA22, PLEKHF2, SECISBP2L, PNPT1, MAG, ZNF252P-AS1, TMCC3, ASAP3, ESYT1, CD33, CISD3, CTSLP6, GNAI2, PLEKHA4,
VGLL3, MINDY1, OR7E36P, TBX6, TPP1, SGK1, PHKB, MTX3, NDUFA11, SLC34A3, CLEC14A, TDH, LOC645195, RPL3L, TBC1D27P, NPC1L1, NEFL, PEX5L, CDS1, DDX11L2, SPNS3, CDR2L, YBX2, SLC12A9, NAT8B,
PRKCH, LAMB2, INAFM1, RP9P, HAPLN1, ELP3, SS18, USP6NL, LINC01233, SHB, MGST2, F13A1, BUD31, MYH9, ANLN, ZCCHC24, MOSPD1, CALML3, FMO5, NIPSNAP3A, LIMK1, CCL5, BTN3A2, TAS2R50, ABCA8,
RBM11, MYOF, UNC93B5, PAX2, PDCD6IP, MRPL17, TTLL8, COBLL1, FCGBP, TTC7A, FAM222A, UGT8, ZNF101, SFR1, DNAJC22, CAPN3, AGTPBP1, GDPD4, ANKRD13A, SPOPL, ZNF579, TSPY1, CPLX1, RIPOR3, WNK1,
C7, MYADML2, SLC25A33, TRPM6, UCA1, SEMA4D, CDK5R2, LRRC17, GRAP, GJA8, LMO2, THEMIS2, LOC648987, CYTIP, QRFPR, CDHR1, CHRM5, SLC22A23, NRBP2, FAM167B, POLR2G, FTHL17, TNFRSF19, HS3ST5, FOXF2,
MED11, SP110, STBD1, PECAM1, CHMP2B, ZBTB42, MCM7, GSTT1, RNF144B, ADIPOR2, TMEM88, DEPDC7, SLC30A4, EYA4, RAB42, HLA-E, FAM124A, FOLH1, RNF14, GIMAP7, SANBR, AGPAT4, P2RY14, KANK4, MNDA,
C1orf198, H2AJ, IKZF4, SOS1, TGFB1, MAP3K11, GHDC, ZNF668, FXYD3, PLEKHG2, KCNS3, GIMAP1, CNTN2, UBE2Q2, HLA-DQA2, TUBA1C, LINC00472, IL38, CD6, S100A4, BCAS1, NFKBIZ, CALML5, ANO7, CCL16,
KLHDC8A, ERRFI1, DACT2, OR52B6, LY96, POLR1HASP, BDH2, MIOX, CYP27A1, RNF141, FRMD5, RBM20, NENF, OIP5, GPCPD1, CARHSP1, CFI, DPM2, SLC45A3, FBXL9P, CRMA, STN1, OR10A5, PTPN21, BHLHE23,
CD37, IGF2, SPCS1, REEP3, FCER2, ALDOB, IL32, MAN1B1-DT, ANXA4, FUT8, ZFYVE19, PLCD3, ADAT3, MPC2, SEC14L5, SURF2, NAT1, LINC00315, FRMD4B, CEACAM1, HHEX, CHST14, POLR2K, STK3, RABEP1,
GPR45, CD69, RWDD1, NRG1, TMEM209, CRTAC1, CYB5R2, CMKLR2, TTYH2, SIPA1L2, APRT, HMG20B, CTSG, DMAC1, HIGD1B, SIX1, APOLD1, APOBEC3D, UST, RCL1, SPECC1, SESTD1, NINJ2, NCSTN, IFITM2,
RNF213, HELZ, GZMA, NSMCE1, LIMD1, SLC11A1, MYL12A, SGK2, PIGP, CUBN, RAPGEF5, HEATR5B, PDZD8, ZNF271P, MUC1, RAB1B, GSX1, SLC16A6, PITPNA, MOBP, SLCO1A2, SOCS3, BGN, ANKRD22, COL6A6,
MAP4K1, IDH3A, PADI2, CHCHD5, H2AC17, GDF1, NMNAT1, PCYT1B, ZNF548, LPXN, MYORG, AXDND1, DAPK2, DOCK1, NDE1, LPAR6, PLBD2, CASP4, G0S2, APCS, UGDH, CYRIB, IQGAP1, CABLES2, PTPN6,
SLC14A2, GPR3, NFAM1, TNKS, CDCA8, SCCPDH, TMBIM1, MCF2, TBC1D2, DUSP1, ACTL10, NQO1, CBFB, CCL2, DYNC1I2, ZSCAN2
